Transcription factor: ZSCAN23 (zinc finger and SCAN domain containing 23)
Species: Homo sapiens
Database: ChEA3 tissue library, heart
Content: genes co-expressed with the factor in samples of this tissue

Co-expressed genes (300):
H2BC6, H2BC15, EIF4A2, CSKMT, SLC9B1, RFESD, CTC-454I21.3, PMS2P7, AC104389.1, UBAP2, RBMX, PCNX2, UST, HMGN1P14, CTD-2554C21.1, ABCB5, GBP1P1, DBP, NEK8, CDKL1, PMS2P2, SDR42E2, LNP1, AC004980.7, AGTR2,
RANBP1, PPM1N, RNF43, SEMA4A, AC004386.4, TUBA5P, RP11-478C6.1, RP11-701H24.9, RP11-154D6.2, RP11-358L22.2, RP11-618P17.4, H2BC8, SNHG33, RP11-540D14.8, ADRB2, ETV2, UBTFL11, ZBED8, RP11-628J14.1, C12orf57, RPL7AP64, CHUK, IHO1, SMIM11B, ZNF586,
TRO, TAF1L, ANKRD34A, RP11-43P5.1, MTHFD2P1, MRPL37P1, PUS1, ZNF599, DNAJB5P1, SEPTIN1, B9D1, ZNF324B, MTND5P12, CYB5D2, ARIH2OS, NOP58, SETP5, CEP83, SCUBE2, CCDC134, SLC16A14, PLAG1, KLHL35, SEPTIN7P9, ST20-MTHFS,
PABIR3, CTD-2192J16.24, RP11-578F21.6, CTD-2006C1.13, MAGED4, HIGD2B, P2RY13, RP11-460G11.2, MRPL55, CCDC142, METTL14, AD000671.6, MISP, CCT6B, AC074367.1, SCRT1, SNHG32, BLTP3A, IL32, H3C10, ZNF547, WBP1, CHST5, RBM14-RBM4, PMS2P1,
GDF9, DDX39B, RPL7P9, TNFSF9, DKC1, ACTL10, SLC60A2P1, RP11-475E11.9, ZNF628, AHSP, RP11-354K4.1, SLC35G6, TTC33, H4C15, PXT1, LEKR1, GPR21, DNAI7, CMB9-22P13.1, NAP1L5, CLDND2, EMX2, RHOXF2B, GPR85, CCNB3,
MFSD8, CCDC90B, CCAR1, H4C16, PMS2CL, RETN, H4C9, CATIP, CTC-325H20.7, MINDY4, TMEM45B, IGKV3D-15, WDR74, EIF1AX, SLU7, IL23A, IP6K2, MS4A10, PTPRR, TTC39C, EPB42, UBTFL9, CDNF, CHST8, IL5RA,
C2CD4B, RPS2P45, SLC23A1, QRICH1, HES1, C17orf67, RP11-114H7.1, RAD51AP2, C19orf48P, HSD17B7, H4C11, HNRNPA1P12, NUDT13, AC003682.17, H2BC7, H3C6, TRMT10A, SUMO2P17, TNFSF13B, LPXN, U91328.2, CD3G, C19orf81, DAAM1, COG8,
TAFA2, TRAF6, PROCA1, LINC03042, CTD-2370N5.3, C10orf62, ELL2P1, PAPOLG, FDXACB1, TMEM253, H3C8, RP11-93O17.2, RP5-1049N15.2, SKIDA1, H2BC12L, ZFAND1, HSD17B7P2, CDPF1, CNR2, HELZ2, ZNF638, H2AC17, PSG2, ZC2HC1C, FRS2,
GPR35, GAPDHP69, KLHL11, C2, H2BP2, RPL14P1, SHF, RP11-688H10.1, RP4-613B23.5, CLXN, RP11-792A8.1, TPM3P7, UBQLN3, RP11-108F13.2, RP11-497H16.8, H2BC27P, AC006033.22, OR52W1, ZNF887P, AC003002.6, SDHCP1, GMCL1P2, CTD-3105H18.16, RP11-403I13.10, SPATA1,
YPEL4, CTD-2544L4.1, NUTM2HP, CCNK, RP11-449L13.2, GRAMD4P3, UBTFL3, TIMM9P3, RP11-293B7.1, ALOX12P1, ZNF487, MRPS28, RP11-751K21.1, ARHGEF40, HNRNPA1P73, CCNJP1, ISCA2P1, ACTG1P24, SFXN5, UBE2MP1, PGAM1P3, RP11-181D18.4, FBXO47, RP11-382B18.3, RPL21P8,
GPS2P2, TOR2A, NAP1L1P2, RP11-705C15.2, SUPT20HL2, KB-67B5.12, ASS1P2, HSPA13, PPP1R3E, SI, GUCY1B2, ABCG5, DNAJC17, RP11-277P12.6, CD69, P2RY12, CTD-2102P23.1, DBF4P1, PTGES3L-AARSD1, CLIC4P1, UBTFL6, PDCD7, RPL10P5, CCDC163, PLA2G12AP1,
CT476828.20, C11orf91, RP11-480G7.2, SLC46A2, TBC1D23, MALRD1, LIMS4, RP11-665C16.1, ARHGAP11B, CTC-360J11.4, H2AC25, HELQ, TENT4A, PPM1D, HTATSF1P1, SMIM17, ABCF3, AC104389.2, TTLL9, RPL24P7, CCDC127, TMEM185AP1, RP11-211G3.2, TLE4, CXorf65
